Gene class: Bardet-Biedl syndrome
Species: Homo sapiens
Database: Human Protein Atlas

Genes (25):
ARL6, BBIP1, BBS1, BBS10, BBS12, BBS2, BBS4, BBS5, BBS7, BBS9, CCDC28B, CEP290, CFAP418, IFT172, IFT27, IFT74, KIF7, LZTFL1, MKKS, MKS1, SDCCAG8, TMEM67, TRIM32, TTC8, WDPCP
